# clonorchiasis

Organism: Danio rerio
Source: Alliance of Genome Resources disease annotations
Evidence codes: IEA electronic annotation

A parasitic helminthiasis infectious disease that involves parasitic infection of the bile ducts of the liver by Clonorchis sinensis. The symptoms include abdominal pain, nausea, diarrhea, and eosinophilia. In long-standing infections, cholangitis, cholelithiasis, pancreatitis, and cholangiocarcinoma can develop.

Associated genes (2):
- fas (Fas cell surface death receptor): marker via orthology, IEA based on FAS (Hsa), Fas (Rno)
- faslg (Fas ligand (TNF superfamily, member 6)): marker via orthology, IEA based on FASLG (Hsa), Faslg (Rno)

Identifier: DOID:13767
Synonyms: oriental liver fluke disease
Parent terms: is a liver disease; is a parasitic helminthiasis infectious disease
